# Posterior urethral valve ORPHA:93110

Organism: Homo sapiens
Source: Enrichr library Orphanet Augmented 2021
Set type: genes associated with a disease
Resource: http://www.orphadata.org/

Genes (101):
FAT4, SULF1, DZIP1, GLI3, NAV1, COL1A1, SRPX, RBMS3, FSTL1, ADAMTSL1, COL11A1, LAMA2, FAP, DSEL, EDNRA, ANGPTL2, COL5A1, LRCH2, PRRX1, LUM, PTPN14, DPYSL3, PDGFRA, OLFML2B, FBXL7,
CDH11, BGN, KIRREL1, DDR2, ZNF532, ADAM12, TNC, SLIT3, POSTN, FN1, GLT8D2, VGLL3, COL6A3, GLI2, CALHM5, CALD1, WNT5A, EDIL3, NID1, ADGRL4, HMCN1, COL3A1, LHFPL6, LOX, CACNA2D1,
GJA1, MMP2, GPX8, TMEM47, GAS1, ABI3BP, COL1A2, MAMDC2, ANTXR1, PRKG1, COL14A1, COL4A2, LAMA4, FERMT2, RUNX1T1, LOXL2, SPARC, CNRIP1, TWIST2, UACA, COL5A2, COL8A1, CCDC80, CLMP, TPM1,
PDE3A, COL12A1, BICC1, RASSF8, MSRB3, ADAMTS12, BNC2, NRP2, PCDH18, FGF2, SNAI2, DAB2, SGCD, MEDAG, COL4A1, NID2, LTBP2, ITGA11, FBN1, ADAMTS1, ADAMTS5, SLIT2, SFRP1, EVC, HAS2,
PAPPA
